microRNA set: C1ql2
Species: Mus musculus
Database: miEAA, NPInter mature

microRNAs (7):
mmu-miR-6369, mmu-miR-6410, mmu-miR-5124b, mmu-miR-6413, mmu-miR-6240, mmu-miR-24-1-5p, mmu-miR-6361
